Kinase: CDKL4 (cyclin dependent kinase like 4)
Species: Homo sapiens
Database: KEA3, prePPI library
Content: binding partners predicted by PrePPI

Interacting proteins (158):
CDKL4, AAK1, PDPK2P, MAPKAPK2, NEK3, PRKD1, MAPKAPK5, GRK1, CSNK1D, PRKG1, AKT1, PRKCD, CDK2, STK32A, ZNF703, PRKCI, RPS6KC1, GSK3B, NEK7, BTRC, TGFBR1, SCYL3, CSNK1G2, NOTCH1, DCLK1,
GRK5, CSNK1A1L, STK32C, CCND3, CCND1, MAP2K7, DCLK2, CAMKV, WDR54, HSP90AB1, CAMKK2, DYRK3, NEK5, STK4, CDKL2, PRKY, PLA2G6, PRKCG, BBS2, FKBP5, COBL, CSNK2A2, DNMT1, PLK1, PRKAR2A,
PNCK, STK25, MAPK8IP1, FANK1, RPS6KB1, PRKAA1, MAK, MYLK4, NEK6, ACVR1C, CDKL3, LATS1, GNB5, NEK10, KSR1, CDK5R1, STK11, PLS3, CSNK2A1, PDIK1L, PDPK1, NEK8, CSNK1E, BCAS3, CAMKK1,
ERN2, STK33, CCNA1, MATK, MAST4, APP, ANKRD37, NPR1, PRKCZ, GRK2, GSK3A, ILK, PRKCE, MAPK10, MAPK12, STK3, PSKH2, PHKG2, MAP3K5, IRAK4, CDK5R2, ACVR2B, MAPK6, NEK4, MYLK3,
NIM1K, EPHA10, LIMK1, PSKH1, DYRK1B, MAP3K21, MYO18A, PRKAR2B, DNAI3, CAMK2A, CDKL1, DNAI2, POTEI, MAP2K3, PAN2, CDK5, CDK9, MAP2K1, TRIB3, EP300, MAP2K6, ITK, IFT122, PRKCB, PKN3,
ABL1, APOA5, CSNK1G1, TNNI3K, BMPR2, PRKACB, CCNB1, PRKCA, PRKD3, PAK4, SCYL1, MUSK, AURKA, EGFR, GNAL, MARK2, PRKACA, RPS6KA4, MAPK8IP3, PAK1, PIM3, STK32B, SRC, HSP90AA1, ESR1,
HIPK4, PRKCQ, MINK1, MAP3K19, CIT, MAPK4, HIPK3, PAK2
